# GO0008250 oligosaccharyltransferase complex

Organism: Mus musculus
Source: miEAA, miRWalk GO mature

microRNAs (1):
mmu-miR-9-5p
